Organism: Homo sapiens
Source: miEAA, miRTarBase mature

microRNAs (25):
- hsa-miR-3160-3p
- hsa-miR-125b-5p
- hsa-miR-1910-3p
- hsa-miR-27a-3p
- hsa-miR-1247-3p
- hsa-miR-377-5p
- hsa-miR-558
- hsa-miR-221-3p
- hsa-miR-450b-5p
- hsa-miR-1229-3p
- hsa-miR-2467-3p
- hsa-miR-197-3p
- hsa-miR-4487
- hsa-miR-125a-5p
- hsa-miR-6086
- hsa-miR-423-5p
- hsa-miR-4710
- hsa-miR-3612
- hsa-miR-3176
- hsa-miR-1827
- hsa-miR-1292-3p
- hsa-miR-4257
- hsa-miR-6511a-5p
- hsa-miR-650
- hsa-miR-7855-5p

microRNA set: NME2
